# Primary cell wall

Organism: Homo sapiens
Source: Enrichr library Jensen COMPARTMENTS
Set type: proteins located in a subcellular compartment
Resource: http://compartments.jensenlab.org/

Genes (76):
- AGPS (alkylglycerone phosphate synthase)
- AHCY (adenosylhomocysteinase)
- ANXA6 (annexin A6)
- ARAF (A-Raf proto-oncogene, serine/threonine kinase)
- ATN1 (atrophin 1)
- ATXN2 (ataxin 2)
- BCL2 (BCL2 apoptosis regulator)
- C4BPA (complement component 4 binding protein alpha)
- CA8 (carbonic anhydrase 8 (inactive))
- CABYR (calcium binding tyrosine phosphorylation regulated)
- CCAR1 (cell division cycle and apoptosis regulator 1)
- CSN2 (casein beta)
- CST8 (cystatin 8)
- CYP51A1 (cytochrome P450 family 51 subfamily A member 1)
- CYTH3 (cytohesin 3)
- DHX8 (DEAH-box helicase 8)
- EBF1 (EBF transcription factor 1)
- EDC4 (enhancer of mRNA decapping 4)
- EIF3B (eukaryotic translation initiation factor 3 subunit B)
- ENPEP (glutamyl aminopeptidase)
- EXT1 (exostosin glycosyltransferase 1)
- F11R (F11 receptor)
- FLG (filaggrin)
- FOLH1 (folate hydrolase 1)
- FSCB (fibrous sheath CABYR binding protein)
- GALE (UDP-galactose-4-epimerase)
- GALP (galanin like peptide)
- GLA (galactosidase alpha)
- GNB1L (G protein subunit beta 1 like)
- GTPBP1 (GTP binding protein 1)
- HGS (hepatocyte growth factor-regulated tyrosine kinase substrate)
- HRG (histidine rich glycoprotein)
- LCE1A (late cornified envelope 1A)
- LGALS7 (galectin 7)
- LGALS7B (galectin 7B)
- LGMN (legumain)
- LHFPL5 (LHFPL tetraspan subfamily member 5)
- LSG1 (large 60S subunit nuclear export GTPase 1)
- LSM4 (LSM4 homolog, U6 small nuclear RNA and mRNA degradation associated)
- MANBA (mannosidase beta)
- MEOX2 (mesenchyme homeobox 2)
- MGAM (maltase-glucoamylase)
- MGAT4C (MGAT4 family member C)
- MIOX (myo-inositol oxygenase)
- MLLT1 (MLLT1 super elongation complex subunit)
- MOXD1 (monooxygenase DBH like 1)
- MPG (N-methylpurine DNA glycosylase)
- NBEAL2 (neurobeachin like 2)
- NUP85 (nucleoporin 85)
- OPRK1 (opioid receptor kappa 1)
- PCTP (phosphatidylcholine transfer protein)
- PPP1R15A (protein phosphatase 1 regulatory subunit 15A)
- PVR (PVR cell adhesion molecule)
- PYCR1 (pyrroline-5-carboxylate reductase 1)
- RBM6 (RNA binding motif protein 6)
- RBMS2 (RNA binding motif single stranded interacting protein 2)
- RETNLB (resistin like beta)
- RGL1 (ral guanine nucleotide dissociation stimulator like 1)
- RHEB (Ras homolog, mTORC1 binding)
- RPGRIP1L (RPGRIP1 like)
- RPLP1 (ribosomal protein lateral stalk subunit P1)
- RTN4R (reticulon 4 receptor)
- SBK1 (SH3 domain binding kinase 1)
- SCARA3 (scavenger receptor class A member 3)
- SCGB1D4 (secretoglobin family 1D member 4)
- SERPINA4 (serpin family A member 4)
- SFN (stratifin)
- SP2 (Sp2 transcription factor)
- SPAG9 (sperm associated antigen 9)
- TAC4 (tachykinin precursor 4)
- TMEM37 (transmembrane protein 37)
- TP53INP1 (tumor protein p53 inducible nuclear protein 1)
- UCHL3 (ubiquitin C-terminal hydrolase L3)
- UGDH (UDP-glucose 6-dehydrogenase)
- UXS1 (UDP-glucuronate decarboxylase 1)
- XYLT2 (xylosyltransferase 2)
